Organism: Mus musculus
Source: Gene Ontology annotations
Aspect: biological process
Evidence codes: IEA electronic annotation; IMP mutant phenotype

Genes annotated directly (2):
- Hnmt (histamine N-methyltransferase): involved in, IEA
- Kctd9 (potassium channel tetramerisation domain containing 9): acts upstream of or within, IMP (occurs in natural killer cell) PMID:31024568

Further genes annotated to more specific terms (18):
Abi3, Adam15, Crtam, Dapk1, Dlec1, Igfbpl1, Klf4, Laptm5, Nkg7, Notch1, Notch2, Plk5, Prdx2, Prf1, Rbms3, Rela, Spi1, Txnip

GO term: response to tumor cell
Any process that results in a change in state or activity of a cell or an organism (in terms of movement, secretion, enzyme production, gene expression, etc.) as a result of a stimulus from a tumor cell.
Identifier: GO:0002347
Parent terms: is a response to biotic stimulus
Child terms with annotated genes: detection of tumor cell (1); defense response to tumor cell (11); immune response to tumor cell (3); cellular response to tumor cell (4)
